# vascular endothelial growth factor receptor activity (GO:0005021)

Organism: Homo sapiens
Source: miEAA, GO Annotations indirect mature

microRNAs (117):
hsa-miR-6844, hsa-miR-4671-3p, hsa-miR-6883-5p, hsa-miR-33b-3p, hsa-miR-6511a-5p, hsa-miR-26a-5p, hsa-miR-6733-5p, hsa-miR-1827, hsa-miR-3689b-3p, hsa-miR-4719, hsa-miR-146b-5p, hsa-miR-29b-3p, hsa-miR-374b-5p, hsa-miR-149-3p, hsa-miR-6799-5p, hsa-miR-548as-3p, hsa-miR-369-3p, hsa-miR-15b-5p, hsa-miR-16-5p, hsa-miR-139-3p, hsa-miR-130b-3p, hsa-miR-100-5p, hsa-miR-935, hsa-miR-148a-3p, hsa-miR-548j-3p,
hsa-miR-519e-3p, hsa-miR-26b-5p, hsa-miR-5582-3p, hsa-miR-7106-5p, hsa-miR-6746-5p, hsa-miR-8075, hsa-miR-3153, hsa-miR-544a, hsa-miR-6780a-5p, hsa-miR-650, hsa-miR-331-3p, hsa-miR-206, hsa-miR-6885-3p, hsa-miR-195-5p, hsa-miR-296-5p, hsa-miR-150-5p, hsa-miR-17-3p, hsa-miR-338-3p, hsa-miR-186-5p, hsa-miR-5692c, hsa-miR-3612, hsa-miR-4728-5p, hsa-miR-6779-5p, hsa-miR-483-5p, hsa-miR-548ap-3p,
hsa-miR-4668-5p, hsa-miR-548aj-3p, hsa-miR-200b-3p, hsa-miR-30b-3p, hsa-miR-655-3p, hsa-miR-338-5p, hsa-miR-34a-5p, hsa-miR-4772-3p, hsa-miR-34c-5p, hsa-miR-4473, hsa-miR-4789-3p, hsa-miR-548ah-3p, hsa-miR-1236-3p, hsa-miR-130a-3p, hsa-miR-1273h-5p, hsa-miR-371a-3p, hsa-miR-548at-3p, hsa-miR-628-5p, hsa-miR-1910-3p, hsa-miR-9-5p, hsa-miR-548t-3p, hsa-miR-548am-3p, hsa-miR-486-5p, hsa-miR-374a-5p, hsa-miR-3689a-3p,
hsa-miR-196a-5p, hsa-miR-374c-5p, hsa-miR-152-3p, hsa-miR-124-3p, hsa-miR-129-5p, hsa-miR-548aa, hsa-miR-548x-3p, hsa-miR-371b-3p, hsa-miR-4799-5p, hsa-miR-2276-3p, hsa-miR-515-3p, hsa-miR-335-5p, hsa-miR-582-5p, hsa-miR-548ae-3p, hsa-miR-548ay-3p, hsa-miR-140-5p, hsa-miR-199a-3p, hsa-miR-320a-3p, hsa-miR-630, hsa-miR-3689c, hsa-miR-6739-5p, hsa-miR-200c-3p, hsa-miR-455-3p, hsa-miR-155-5p, hsa-miR-143-3p,
hsa-miR-3163, hsa-miR-8485, hsa-miR-5189-3p, hsa-miR-5692b, hsa-miR-1-3p, hsa-miR-105-5p, hsa-miR-548aq-3p, hsa-miR-10b-5p, hsa-miR-218-5p, hsa-miR-6785-5p, hsa-miR-298, hsa-miR-19b-1-5p, hsa-miR-1233-5p, hsa-miR-7853-5p, hsa-miR-6778-5p, hsa-let-7b-5p, hsa-miR-181a-5p
